Relations of Homo sapiens LIF in curated interaction databases, through Pathway Commons

LIF interacts with HPGDS (IntAct/BioGRID) [PMID 32296183]; IL6ST (BIND/IntAct/HPRD) [PMID 12707269, 14527405, 16051226]; KRT31 (IntAct/BioGRID) [PMID 32296183]; KRTAP12-3 (IntAct/BioGRID) [PMID 32296183]; LIFR (IntAct/DIP/BioGRID/HPRD) [PMID 8662595, 8999038, 9852103, 12601009, 16051226]; MYO6 (IntAct) [PMID 29293066]; NCALD (IntAct/BioGRID) [PMID 32296183]; SORT1 (IntAct) [PMID 20584990].
LIF is in a complex with IL6ST (CORUM) [PMID 8385113, 10857556, 15561601]; LIFR (CORUM) [PMID 8385113, 10857556, 15561601].